Organism: Schizosaccharomyces pombe
Source: Gene Ontology annotations
Aspect: molecular function
Evidence codes: IDA direct assay

Genes annotated directly (3):
- bqt4 (integral nuclear inner membrane protein Bqt4): enables, IDA PMID:38825008
- num1 (dynein-anchoring factor Num1): enables, IDA PMID:30649994
- tam41 (putative protein Tam41): enables, IDA PMID:31178220

GO term: phosphatidic acid binding
Binding to phosphatidic acid, any of a class of glycerol phosphate in which both the remaining hydroxyl groups of the glycerol moiety are esterified with fatty acids.
Identifier: GO:0070300
Synonyms: phosphatidate binding
Parent terms: is a phospholipid binding; is a anion binding
